Organism: Saccharomyces cerevisiae S288C
Source: Alliance of Genome Resources disease annotations
Evidence codes: IEA electronic annotation

Associated genes (1):
- ERG10 (acetyl-CoA C-acetyltransferase): implicated via orthology, IEA based on ACAT1 (Hsa)

Disease: beta-ketothiolase deficiency
An amino acid metabolic disorder characterized by inability to process isoleucine and ketones, has symptom recurrent ketoacidotic attacks in infancy marked by vomiting, lethargy, dehydration, and seizures, and has material basis in mutation in the ACAT1 gene of chromosome 11q22.3 responsible for producing the ACAT1 enzyme in mitochondria, which processes isoleucine and ketones.
Identifier: DOID:14723
Synonyms: 2-alpha-methyl-3-hydroxybutyricacidemia; 2-methyl-3-hydroxybutyric acidemia; 2-methyl-3-hydroxybutyricacidemia; 3-alpha-ketothiolase deficiency; 3-Alpha-Ktd Deficiency; 3-Alpha-Oxothiolase Deficiency
Parent terms: is a autosomal recessive disease; is a amino acid metabolic disorder
